Organism: Rattus norvegicus
Source: Gene Ontology annotations
Aspect: biological process
Evidence codes: IEA electronic annotation; IEP expression pattern; ISO sequence orthology

Genes annotated directly (6):
- A2m (alpha-2-macroglobulin): involved in, IEP PMID:2450021
- Ccdc134 (coiled-coil domain containing 134): acts upstream of or within, ISO
- Gamt (guanidinoacetate N-methyltransferase): involved in, IEP PMID:15918910
- Gatm (glycine amidinotransferase): involved in, IEP PMID:15918910
- Insr (insulin receptor): involved in, IEP PMID:1448116
- Tgfb1 (transforming growth factor, beta 1): involved in, IEA; ISO

GO term: embryonic liver development
The process occurring during the embryonic phase whose specific outcome is the progression of the liver over time, from its formation to the mature structure.
Identifier: GO:1990402
Parent terms: is a embryonic organ development
